Transcription factor: HSF2 (heat shock transcription factor 2)
Species: Homo sapiens
Database: ChEA3 tissue library, muscle
Content: genes co-expressed with the factor in samples of this tissue

Co-expressed genes (300):
ANKRD46, TMLHE, UBE2G1, NIPSNAP2, PDHX, TAPT1, CNBP, FBXL17, BTBD1, SLC25A12, EPM2A, COQ7, PKIA, POPDC3, PPP6C, ASB8, RRAGD, FAM47E-STBD1, HSDL2, STAU2, KPNA3, UQCRC2, FBXO3, NAA30, NIPSNAP3B,
SUCLA2, CLPX, VDAC3, LGALSL, WWP1, PRKCQ, ACAT1, PGM1, TCAIM, PHKB, AGL, KAT2B, GNPAT, LRRC39, ATPAF1, DIS3L, UBE2D1, PHKA1, GFM1, GPD1L, C22orf39, CAB39, MRS2, OSBPL11, PRKAB2,
NNT, CLIC5, SESN1, YIPF7, EIF4E3, CUTC, SETD3, SLC25A4, ANAPC16, CIPC, RAVER2, HJV, NDUFS1, SRRD, PPP1R3C, DLAT, FXR1, DUSP28, PHTF2, ALDH5A1, CPEB3, CASQ1, MYOT, ACADM, SGCG,
RPP14, AKTIP, PFKM, RPL3L, CHCHD3, OSBPL1A, LMOD3, FAM220A, MYOZ1, XK, TARS3, TMEM38A, E2F6, SMCO1, CAP2, GKAP1, PPP1R3B, PPP2R3A, DLD, PRKN, GUF1, SATB1, CCDC43, FBXO34, COX10,
GRSF1, KBTBD12, LRRC2, PLAAT1, ART3, DCAF6, RCHY1, DUSP3, FSD2, NT5C3A, RNF146, LSMEM1, PRKAR2A, PPM1B, PYGM, NMNAT3, SIRT5, GYG1, TRMT1L, FAF1, TM6SF1, RBM24, USP38, CD38, CFL2,
LMOD2, CUL4A, KCNS3, FUNDC2, PHYH, APOBEC2, QRSL1, MSS51, UBE2D4, ETFDH, CLCN4, DTNA, ASB14, C1orf21, RAF1, AMPD1, POLB, TXLNB, IDH2, NGLY1, FKBP3, NTPCR, PPP3CB, CUL2, TSPAN7,
CS, MYOZ3, ENSA, RAB10, ZNF41, NAA50, DTWD2, ASB15, NDUFA5, LRPPRC, RPRD1B, SAMM50, FECH, GOT2, TBC1D4, ENO3, GHR, ENPP4, TRDN, MLF1, UQCRFS1, UTP11, ALKBH5, ASB11, TMOD4,
PLCL1, FEM1A, SFXN4, HADH, FAN1, ACADL, CUL5, ASB4, UBE2QL1, ANKRD40, RCOR3, COQ6, BOLL, FXN, KCMF1, AKAP7, ZYG11B, JPH1, DCUN1D2, PFKFB1, TMEM38B, NDUFAF6, RPUSD4, MAPDA, ATP1A2,
ANKRD23, COQ10A, AQP4, SDHA, SLC49A4, EXOC6, HBS1L, RBFOX1, CACNA2D3, ISCA1, MTUS1, SDHB, NKIRAS1, C2orf68, FITM1, COQ8A, CLYBL, DGLUCY, ADHFE1, NDUFA9, COPS4, DDX59, SOS2, HADHB, CAMK2A,
MPP7, ADSL, UQCC1, NEDD1, FBXO40, AGMAT, COPS5, COQ2, DDIT4L, CEP85, NGRN, CUL3, C11orf71, RNF144B, AUH, PCCB, SDHD, NXPE3, ZNF25, ANK1, COA8, LYRM7, PPID, PTGES3L, PHF10,
THAP9, CHRNA10, SLC9A2, CAMK2G, PEBP4, APPL1, WI2-1896O14.1, NRDC, COX15, KPNA4, NDRG2, PHKG1, NRG4, RORC, PPTC7, MRPS18B, PLA2G12A, DUSP29, DHTKD1, ADSS1, OGDH, TMEM233, RP11-80H18.3, ANKRD39, AKAP1,
TADA2B, CKMT2, LTAP1, VAPB, UBAC1, PPM1A, TBX15, UCHL5, LDAF1, KLHL31, MYBPC1, PLPP7, RP11-345K20.2, ILRUN, IL17D, MRPL35, AKAP19, LIAS, EGLN1, USP13, MTMR10, KBTBD2, DCAF8, NEU3, TIMM21
